HSD11B1
Homo sapiens, miEAA, NPInter mature

microRNAs (13):
hsa-miR-1266-5p, hsa-miR-132-3p, hsa-miR-212-3p, hsa-miR-24-2-5p, hsa-miR-3163, hsa-miR-376a-3p, hsa-miR-376b-3p, hsa-miR-4270, hsa-miR-4330, hsa-miR-577, hsa-miR-589-3p, hsa-miR-605-5p, hsa-miR-9-3p
